Organism: Danio rerio
Source: ZFIN single-gene phenotypes, by affected structure or process
Aspect: biological process

Genes whose perturbation gives this phenotype (40):
- boc (BOC cell adhesion associated, oncogene regulated): (process quality) boc<ty54z/ty54z> ZDB-PUB-101201-47
- buf: (process quality) buf<ti209/ti209> ZDB-PUB-970210-34; (process quality) buf<ts215/ts215> ZDB-PUB-970210-34; (process quality) buf<ts246/ts246> ZDB-PUB-970210-34; 2 more
- cert1a (ceramide transporter 1a): (disrupted) WT + MO1-cert1a ZDB-PUB-080422-17
- dag1 (dystroglycan 1): (process quality) dag1<cl500/cl500> (AB) ZDB-PUB-110214-7
- dld (deltaD): (disrupted) dld<tr233/tr233> ZDB-PUB-080902-14
- dmd (dystrophin): (disrupted) dmd<ta222a/ta222a> ZDB-PUB-101004-16; (process quality) dmd<cl100/+>; dmd<ta222a/+> ZDB-PUB-110426-1; (process quality) dmd<ta222a/ta222a> (AB) ZDB-PUB-110214-7; 1 more
- dus: (process quality) dus<tq250/tq250> ZDB-PUB-970210-34
- f11r.1 (F11 receptor, tandem duplicate 1): (process quality) jam<tr254a/tr254a> ZDB-PUB-970210-34
- fapz: (process quality) fapz<tc222/tc222> ZDB-PUB-970210-34; (process quality) fapz<ta218/ta218> ZDB-PUB-970210-34
- fub: (process quality) fub<ta51b/ta51b> ZDB-PUB-970210-34; (process quality) fub<tu44a/tu44a> ZDB-PUB-970210-34
- hem: (process quality) hem<tt227b/tt227b> ZDB-PUB-970210-34; (process quality) hem<tt286b/tt286b> ZDB-PUB-970210-34
- lama2 (laminin subunit alpha 2): (process quality) lama2<teg15a/teg15a> (AB) ZDB-PUB-110214-7
- lamb1a (laminin subunit beta 1a): (disrupted) lamb1a<unspecified/unspecified> ZDB-PUB-081008-13; (disrupted) WT + MO1-lamb1a ZDB-PUB-081008-13
- lamc1 (laminin subunit gamma 1): (disrupted) WT + MO3-lamc1 ZDB-PUB-081008-13; (disrupted) lamc1<wi390Tg> ZDB-PUB-081008-13
- lnc.lemp (lncRNA encoded micropeptide): (disrupted) TU + MO1-lnc.lemp ZDB-PUB-200513-3
- mah: (process quality) mah<tm127b/tm127b> ZDB-PUB-970210-34
- mymk (myomaker, myoblast fusion factor): (disrupted) mymk<oz17/oz17>; fb121Tg; fb122Tg; i104Tg ZDB-PUB-200403-48; (disrupted) mymk<oz17/oz17> ZDB-PUB-200403-48
- myo18b (myosin XVIIIB): (process quality) myo18b<to27c/to27c> ZDB-PUB-970210-34
- myod1 (myogenic differentiation 1): (disrupted) WIK/AB + MO6-myod1 ZDB-PUB-070820-13
- nfixa (nuclear factor I/Xa): (disrupted) AB + MO1-nfixa ZDB-PUB-130403-11
- nphs1 (NPHS1 adhesion molecule, nephrin): (process quality) WT + MO1-nphs1 ZDB-PUB-090601-5
- nup210 (nucleoporin 210): (decreased process quality) TL + MO1-nup210 ZDB-PUB-170913-8
- popdc2 (popeye domain cAMP effector 2): (disrupted) WT + MO1-popdc2 ZDB-PUB-120202-12
- selenon (selenoprotein N): (disrupted) WT + MO1-selenon ZDB-PUB-061205-15
- shha (sonic hedgehog signaling molecule a): (process quality) shha<tbx392/tbx392> ZDB-PUB-010705-7
- sil1 (SIL1 nucleotide exchange factor): (disrupted) AB + MO2-sil1 ZDB-PUB-161030-8
- sky: (process quality) sky<ts254/ts254> ZDB-PUB-970210-34
- slp: (process quality) slp<tq235c/tq235c> ZDB-PUB-970210-34
- slw: (process quality) slw<tl225b/tl225b> ZDB-PUB-970210-34
- sne: (process quality) sne<tt253/tt253> ZDB-PUB-970210-34
- tm4sf5 (transmembrane 4 L six family member 5): (process quality) WT + MO1-tm4sf5 ZDB-PUB-140605-1
- tur: (process quality) tur<tm158/tm158> ZDB-PUB-970210-34; (process quality) tur<te305/te305> ZDB-PUB-970210-34; (process quality) tur<tm292a/tm292a> ZDB-PUB-970210-34; 19 more
- unm_tb222c: (process quality) unm_tb222c<tb222c/tb222c> ZDB-PUB-970210-34
- unm_te252: (process quality) unm_te252<te252/te252> ZDB-PUB-970210-34
- unm_tg248c: (process quality) unm_tg248c<tg248c/tg248c> ZDB-PUB-970210-34
- unm_tj254: (process quality) unm_tj254<tj254/tj254> ZDB-PUB-970210-34
- unm_tm271b: (process quality) unm_tm271b<tm271b/tm271b> ZDB-PUB-970210-34
- unm_tt254b: (process quality) unm_tt254b<tt254b/tt254b> ZDB-PUB-970210-34
- unm_tu254: (process quality) unm_tu254<tu254/tu254> ZDB-PUB-970210-34
- washc4 (WASH complex subunit 4): (decreased process quality) WT + MO1-washc4 ZDB-PUB-180717-4

Further genes annotated to more specific terms (1):
inpp5ka

Phenotype: skeletal muscle fiber development
The process whose specific outcome is the progression of the skeletal muscle fiber over time, from its formation to the mature structure. Muscle fibers are formed by the maturation of myotubes. They can be classed as slow, intermediate/fast or fast.
Identifier: GO:0048741
Synonyms: skeletal muscle fibre development; skeletal myofiber development; skeletal myofibre development
Parent terms: is a myotube cell development; part of skeletal muscle tissue development
Child terms with annotated genes: neuromuscular junction development, skeletal muscle fiber (1)
